# H3K27ac_CD4 Naive Primary Cells (part 2 of 2)

Organism: Homo sapiens
Source: Harmonizome dataset Roadmap Epigenomics Histone Modification Site Profiles
Set type: histone modification site profile
Association: gene-histone modification site profile associations by modification of histone near gene in cell or tissue
Measurement: histone DNA-binding by ChIP-seq

Genes, continued:
MVD, MVK, MX1, MXD1, MXD3, MXD4, MYBBP1A, MYBL1, MYCBP, MYCBPAP, MYH7B, MYLK-AS1, MYO1D, MYO5A, MYO6, MYO9A, MYO9B, MYSM1, MZT1, MZT2A, MZT2B, N4BP2, NAA20, NAA25, NAA30,
NAA35, NAA40, NAA50, NAA60, NAA80, NAB1, NAB2, NABP1, NABP2, NACC2, NADK, NADK2, NAE1, NAF1, NAGK, NAGPA, NAMPT, NANP, NANS, NAP1L1, NAP1L2, NAP1L3, NAP1L5, NAPEPLD, NAPRT,
NARF, NARS2, NAT10, NAT9, NATD1, NBAS, NBN, NBPF1, NBPF3, NBR2, NCAPD3, NCAPG2, NCAPH, NCAPH2, NCBP1, NCBP2, NCEH1, NCK1, NCKAP5L, NCLN, NCOA5, NCOA7, NCSTN, NDC80, NDFIP1,
NDFIP2, NDOR1, NDRG3, NDUFA12, NDUFA13, NDUFA2, NDUFA3, NDUFA5, NDUFA6, NDUFA7, NDUFA8, NDUFAB1, NDUFAF1, NDUFAF2, NDUFAF3, NDUFAF4, NDUFAF5, NDUFAF6, NDUFAF7, NDUFB1, NDUFB10, NDUFB11, NDUFB2, NDUFB3, NDUFB4,
NDUFB5, NDUFB6, NDUFB7, NDUFB9, NDUFS1, NDUFS3, NDUFS4, NDUFS5, NDUFS7, NDUFS8, NDUFV1, NDUFV3, NEDD1, NEDD8, NEDD8-MDP1, NEDD9, NEK1, NEK11, NEK2, NEK4, NELFA, NELFB, NELFCD, NENF, NEO1,
NEU1, NEU3, NEURL2, NEURL4, NF1, NF2, NFATC2IP, NFE2L1, NFE2L3, NFIA, NFIL3, NFKBIB, NFKBID, NFS1, NFU1, NFXL1, NFYA, NGDN, NGLY1, NGRN, NHEJ1, NHLRC1, NHLRC2, NHLRC4, NIBAN1,
NICN1, NIFK, NIPA2, NIPAL3, NIPBL, NIPSNAP1, NIPSNAP2, NIPSNAP3B, NISCH, NIT2, NKAP, NKAPD1, NKD1, NKIRAS1, NKRF, NLRP3, NLRX1, NMB, NMD3, NME1, NME1-NME2, NME6, NME7, NME9, NMI,
NMNAT1, NMRK1, NOAZFP, NOC4L, NOCT, NOD1, NOL10, NOL11, NOL12, NOM1, NOP14, NOP14-AS1, NOP16, NOP2, NOP53, NOP56, NOTCH1, NOXA1, NPC2, NPHP3, NPHP3-ACAD11, NPHP3-AS1, NPL, NPLOC4, NPM3,
NPRL3, NPTN, NQO1, NQO2, NR2C2, NR2C2AP, NRDC, NRDE2, NRIP1, NRM, NSD2, NSDHL, NSL1, NSMAF, NSMCE1, NSMCE3, NSUN3, NSUN4, NSUN5, NSUN6, NT5C, NT5C3A, NT5DC1, NT5DC3, NTAQ1,
NTMT1, NTNG2, NTPCR, NUB1, NUBP1, NUBPL, NUCB1, NUCLEOLIN, NUDC, NUDCD1, NUDT1, NUDT16, NUDT16L1, NUDT18, NUDT19, NUDT2, NUDT22, NUDT3, NUDT5, NUDT6, NUDT7, NUDT9, NUF2, NUFIP1, NUFIP2,
NUMBL, NUP107, NUP133, NUP153, NUP155, NUP188, NUP214, NUP35, NUP42, NUP43, NUP54, NUP58, NUP62, NUP62CL, NUP85, NUP88, NUP93, NUS1, NUSAP1, NVL, NXF1, NXPE3, NXT1, OAS3, OASL,
OAZ2, OCEL1, OCIAD2, ODAD4, ODC1, ODF2L, OFD1, OGDH, OGFOD3, OGFR, OGFRL1, OGG1, OLA1, OLMALINC, OMA1, OPA1, OPA3, OPN3, OPTN, OR1F2P, OR4D2, ORAI3, ORC1, ORC2, ORC3,
ORC4, ORC5, ORMDL1, OSBP, OSBPL11, OSBPL2, OSBPL7, OSCP1, OSER1, OSGEPL1, OSM, OSTC, OSTF1, OSTM1, OTUD6B, OTULIN, OXCT1, OXLD1, OXNAD1, OXSM, OXSR1, P2RY10, P3H1, P3H4, PA2G4,
PAAF1, PABIR1, PABPC1L, PACRGL, PACS1, PACS2, PACSIN2, PAFAH1B3, PAGR1, PAICS, PAIP2B, PAK1, PAK1IP1, PAK4, PALB2, PALS1, PALS2, PAN2, PAN3, PANK1, PANK3, PANX1, PAOX, PAPOLA, PAPOLG,
PAPSS1, PAQR3, PARD6B, PARG, PARK7, PARP10, PARP14, PARP15, PARP16, PARP3, PARP9, PARPBP, PARS2, PASK, PATJ, PATL1, PBDC1, PBK, PBLD, PBRM1, PBX2, PC, PCBP1, PCBP1-AS1, PCCA,
PCED1A, PCGF1, PCGF3, PCGF5, PCGF6, PCID2, PCIF1, PCMTD1, PCNA, PCNA-AS1, PCNT, PCNX1, PCNX2, PCNX4, PCOTH, PCSK4, PCSK5, PCYOX1L, PCYT1A, PDAP1, PDCD10, PDCD11, PDCD2L, PDCD6, PDCD6IP,
PDCD7, PDCL3, PDHA1, PDHB, PDHX, PDIA3, PDIA6, PDK1, PDK3, PDP1, PDP2, PDS5A, PDSS1, PDSS2, PDXDC1, PDXDC2P-NPIPB14P, PDZD11, PECR, PEDS1, PEDS1-UBE2V1, PELO, PEMT, PEPD, PER2, PERP,
PET100, PET117, PEX1, PEX11A, PEX12, PEX13, PEX16, PEX19, PEX26, PEX3, PEX39, PEX5, PEX7, PFDN1, PFDN4, PFDN5, PFKFB2, PFKFB3, PFKL, PFN1, PFN2, PGAM5, PGAP1, PGAP3, PGBD2,
PGBD4, PGD, PGGHG, PGGT1B, PGLS, PGM2, PGM2L1, PGP, PGPEP1, PHAF1, PHB1, PHB2, PHC1, PHF13, PHF14, PHF19, PHF20L1, PHF6, PHF7, PHIP, PHKA2, PHKB, PHLDA1, PHLPP1, PHOSPHO2,
PHOSPHO2-KLHL23, PHTF1, PHTF2, PI4KA, PI4KB, PIAS3, PIAS4, PIBF1, PICK1, PIDD1, PIF1, PIGA, PIGB, PIGF, PIGG, PIGH, PIGN, PIGP, PIGQ, PIGU, PIGX, PIGY, PIH1D2, PIK3C3, PIK3CA,
PIK3CD-AS1, PIK3R1, PIK3R4, PIK3R6, PIKFYVE, PILRB, PIM2, PIN4, PINK1, PINX1, PIP4K2C, PIP4P2, PITHD1, PITPNA, PITPNB, PITPNC1, PITRM1, PKIA, PKIG, PKMYT1, PKN2, PKNOX1, PKP4, PLA2G12A, PLA2G15,
PLA2G4C, PLAG1, PLAGL1, PLAGL2, PLBD2, PLCB2, PLD3, PLEC, PLEKHA2, PLEKHA3, PLEKHA8P1, PLEKHB2, PLEKHG1, PLEKHM1P1, PLEKHM2, PLEKHM3, PLGRKT, PLK2, PLK4, PLOD1, PLOD3, PLPBP, PLPP1, PLPP5, PLRG1,
PLS1, PLXNA3, PLXNC1, PM20D1, PM20D2, PMEL, PMF1, PMF1-BGLAP, PMM1, PMM2, PMPCA, PMS1, PMS2, PMS2P3, PMS2P4, PMS2P5, PMVK, PNISR, PNO1, PNPO, PNPT1, POC1A, POC5, PODNL1, POFUT1,
POFUT2, POFUT3, POGZ, POLA1, POLA2, POLB, POLD1, POLD2, POLD3, POLD4, POLDIP2, POLDIP3, POLE3, POLE4, POLG, POLG2, POLH, POLI, POLL, POLQ, POLR1A, POLR1C, POLR1D, POLR1E, POLR1F,
POLR1G, POLR2D, POLR2E, POLR2F, POLR2I, POLR2J3, POLR2J4, POLR2K, POLR2L, POLR2M, POLR3A, POLR3C, POLR3F, POLR3H, POLR3K, POLRMT, POM121C, POMGNT2, POMP, POMT2, POMZP3, PON2, POP1, POP4, POP5,
POP7, POR, PORCN, POT1, POU2AF1, POU6F1, PPARA, PPAT, PPCS, PPDPF, PPFIA1, PPFIA3, PPFIBP1, PPFIBP2, PPHLN1, PPIB, PPID, PPIE, PPIH, PPIL2, PPIL3, PPIL4, PPIL6, PPM1B, PPM1D,
PPM1F, PPM1G, PPME1, PPP1CB, PPP1R12C, PPP1R13L, PPP1R14B, PPP1R16B, PPP1R21, PPP1R35, PPP1R3B, PPP1R3F, PPP1R7, PPP1R8, PPP2CB, PPP2R1A, PPP2R1B, PPP2R3C, PPP2R5A, PPP2R5B, PPP2R5E, PPP3CB, PPP4R1, PPP4R3B, PPP4R4,
PPP5C, PPP6C, PPT1, PPWD1, PRC1, PRCC, PRCP, PRDM15, PRDX3, PRDX4, PRDX5, PRDX6, PREB, PRELID1, PRELID3B, PREP, PREPL, PREX1, PRF1, PRH1-PRR4, PRIM1, PRIM2, PRKAA1, PRKAB1, PRKAB2,
PRKACB, PRKAR1A, PRKAR2A, PRKCZ, PRKDC, PRKN, PRKRIP1, PRMT3, PRMT5, PRMT7, PROCA1, PRORP, PRORSD1P, PROSER3, PRPF18, PRPF3, PRPF31, PRPF38A, PRPF4, PRPF8, PRPS1, PRPS2, PRPSAP1, PRPSAP2, PRR13,
PRR14, PRR19, PRR4, PRR5, PRR5-ARHGAP8, PRRC1, PRRC2C, PRXL2A, PSAP, PSAT1, PSMA2, PSMA3-AS1, PSMA8, PSMB2, PSMB3, PSMB4, PSMB6, PSMB8, PSMC3IP, PSMC4, PSMC5, PSMC6, PSMD1, PSMD10, PSMD12,
PSMD13, PSMD14, PSMD2, PSMD9, PSME1, PSME3, PSME3IP1, PSME4, PSMG1, PSMG3, PSMG4, PSPH, PSRC1, PSTPIP2, PTAR1, PTBP3, PTCD2, PTCD3, PTGER2, PTGR2, PTOV1, PTP4A2, PTPDC1, PTPN12, PTPN22,
PTPN23, PTPN7, PTRHD1, PUDP, PUF60, PUM3, PURG, PUS3, PUSL1, PWP1, PWWP2A, PWWP2B, PXMP4, PXT1, PXYLP1, PYCARD, PYCR2, PYGB, PYROXD1, PYROXD2, QARS, QNG1, QPCTL, QRSL1, QSER1,
QSOX1, QTGAL, QTRT1, R3HCC1, R3HCC1L, RAB11B, RAB11FIP3, RAB11FIP5, RAB12, RAB18, RAB1A, RAB1B, RAB23, RAB27A, RAB27B, RAB28, RAB2B, RAB33B, RAB35, RAB36, RAB3A, RAB3GAP2, RAB3IP, RAB40C, RAB4B,
RAB4B-EGLN2, RAB5B, RAB5C, RAB6A, RAB9A, RABEP1, RABEP2, RABEPK, RABGAP1L, RABGEF1, RABGGTA, RABIF, RABL3, RABL6, RAC1, RACGAP1, RAD1, RAD18, RAD21-AS1, RAD51, RAD51AP1, RAD51C, RAD52, RAD54B, RAD9A,
RAD9B, RADX, RAET1K, RALA, RALB, RALGAPA1, RAMAC, RANBP1, RANBP10, RANBP2, RANBP6, RANBP9, RANGRF, RAP1GDS1, RAP2B, RAP2C, RAPGEF6, RARG, RARS1, RARS2, RASA1, RASA2, RASAL1, RASGEF1B, RASL11A,
RASSF4, RASSF7, RAVER1, RB1, RBAK, RBAK-RBAKDN, RBBP4, RBBP7, RBBP8, RBBP9, RBFA, RBM10, RBM12B, RBM15, RBM18, RBM19, RBM22, RBM25, RBM26, RBM26-AS1, RBM27, RBM28, RBM3, RBM33, RBM34,
RBM39, RBM4, RBM41, RBM48, RBM4B, RBM7, RBMX2, RBSN, RBX1, RCAN1, RCBTB1, RCC1L, RCCD1, RCL1, RCN2, RCOR1, RCSD1, RDH14, RECQL, RECQL5, REEP3, REEP4, RELA, RELB, RELCH,
RELL1, RELL2, REPIN1, RER1, RERE, RETREG1, RETSAT, REV1, REV3L, REX1BD, REXO2, REXO4, RFC1, RFC2, RFC3, RFC4, RFC5, RFK, RFNG, RFT1, RFWD3, RFX1, RFX5, RFX8, RFXAP,
RGP1, RGS1, RGS2, RGS5, RHBDD2, RHBDF2, RHEBL1, RHNO1, RHOB, RHOBTB3, RHOG, RHOT1, RHPN1, RIBC2, RIC1, RIC8A, RIC8B, RICTOR, RIDA, RIGI, RILPL2, RIN1, RING1, RINL, RIOK1,
RIOK2, RIOX2, RIPK2, RIPK4, RIT1, RLF, RMC1, RMND1, RMND5A, RMND5B, RNASEH1, RNASEH2B, RND1, RND2, RNF11, RNF115, RNF121, RNF122, RNF123, RNF125, RNF135, RNF139, RNF141, RNF167, RNF169,
RNF175, RNF185, RNF19B, RNF2, RNF20, RNF25, RNF26, RNF32, RNF32-DT, RNF34, RNF40, RNF44, RNF7, RNF8, RNFT1, RNGTT, RNLS, RNMT, RNPC3, RNPEP, RNPS1, RNU4ATAC, RNU6ATAC, RO60, ROCK2,
ROMO1, RPA2, RPAIN, RPAP1, RPAP2, RPAP3, RPE, RPF1, RPF2, RPGR, RPGRIP1L, RPIA, RPL22L1, RPL23, RPL23AP53, RPL23AP7, RPL26L1, RPL28, RPL29, RPL3, RPL30, RPL32, RPL34, RPL36A, RPL36A-HNRNPH2,
RPL36AL, RPL37A, RPL39, RPL39L, RPL4, RPL7, RPL7L1, RPL9, RPLP0, RPN2, RPP30, RPP38-DT, RPP40, RPPH1, RPRD1A, RPRD1B, RPRD2, RPS12, RPS13, RPS19, RPS19BP1, RPS21, RPS25, RPS27L, RPS28,
RPS29, RPS5, RPS6, RPS6KA3, RPS6KA4, RPS6KB1, RPS6KB2, RPS6KC1, RPS7, RPTOR, RPUSD1, RPUSD3, RRAGA, RRAGB, RRAGC, RRAGD, RRBP1, RRN3, RRN3P2, RRP1, RRP12, RRP15, RRP7BP, RRP9, RRS1,
RSAD1, RSAD2, RSBN1, RSBN1L, RSL24D1, RSPH1, RSPH14, RSPH3, RSPRY1, RSRC1, RSU1, RTCA, RTCB, RTF1, RTL10, RTL6, RTL8A, RTL8C, RTN4IP1, RTP4, RTTN, RUFY1, RUNDC3B, RUSC1-AS1, RUSF1,
RUVBL1, RWDD1, RWDD2A, RWDD2B, RWDD3, RWDD4, RXYLT1, RYBP, RYK, S100P, S1PR2, SAC3D1, SACK1G, SAE1, SAFB, SAMD10, SAMD13, SAMD3, SAMD4B, SAMD9, SAMD9L, SAMM50, SAP130, SAP18, SAP30,
SAP30BP, SAR1B, SARM1, SARS2, SASS6, SAT1, SATB1, SAXO2, SAXO6, SAYSD1, SBDS, SBDSP1, SBK1, SC5D, SCAF1, SCAF11, SCAF4, SCAI, SCAMP1, SCAMP2, SCAMP3, SCAP, SCARB2, SCARNA13, SCARNA2,
SCCPDH, SCFD1, SCFD2, SCLT1, SCLY, SCMH1, SCML1, SCNM1, SCO2, SCP2, SCRN2, SCRN3, SCYL2, SDCBP, SDF2L1, SDHAF1, SDHAF2, SDHAF4, SDHAP1, SDHAP2, SDHAP3, SDHD, SDR42E1, SEC11C, SEC13,
SEC14L1, SEC22A, SEC22C, SEC23A, SEC23B, SEC24A, SEC24B, SEC24C, SEC24D, SEC61A2, SEC61B, SEC61G, SEC62, SECISBP2, SECISBP2L, SEH1L, SEL1L, SELENOI, SELENOK, SELENOM, SELENOS, SELENOT, SEMA4F, SEMA6C, SENP2,
SENP3, SENP3-EIF4A1, SENP5, SEPHS1, SEPHS2, SEPSECS, SEPTIN1, SEPTIN7P2, SEPTIN7P9, SERAC1, SERF2, SERGEF, SERINC3, SERINC4, SERP1, SERPINB1, SERPINB8, SERPINE2, SERTAD2, SERTAD3, SESN1, SESN2, SETDB1, SETMAR, SF3A2,
SF3A3, SF3B1, SF3B2, SF3B3, SF3B4, SF3B5, SFR1, SFSWAP, SFT2D1, SFXN4, SGF29, SGMS1, SGO1, SGO2, SGPL1, SGPP1, SGSH, SGSM3, SH2B1, SH3BGR, SH3BGRL3, SH3GLB1, SH3KBP1, SHARPIN, SHCBP1,
SHISA5, SHKBP1, SHLD1, SHOC2, SHPK, SHQ1, SIAH2, SIGMAR1, SIK1, SIKE1, SIL1, SIN3B, SIPA1L3, SIRPB1, SIRT2, SIRT4, SIRT5, SIRT6, SIRT7, SIVA1, SKA3, SKAP2, SKIC8, SKIL, SLAIN1,
SLAIN2, SLC10A3, SLC10A7, SLC12A2, SLC15A4, SLC16A1, SLC16A10, SLC16A13, SLC16A3, SLC16A5, SLC17A5, SLC18B1, SLC19A1, SLC19A2, SLC20A2, SLC22A17, SLC22A5, SLC25A1, SLC25A11, SLC25A14, SLC25A15, SLC25A16, SLC25A17, SLC25A19, SLC25A20,
SLC25A23, SLC25A24, SLC25A32, SLC25A33, SLC25A36, SLC25A37, SLC25A40, SLC25A42, SLC25A43, SLC25A44, SLC25A46, SLC25A5-AS1, SLC25A51, SLC25A6, SLC26A11, SLC26A2, SLC26A6, SLC27A4, SLC29A2, SLC29A3, SLC2A6, SLC2A8, SLC30A1, SLC30A6, SLC30A7,
SLC30A9, SLC33A2, SLC35A2, SLC35A3, SLC35A5, SLC35B3, SLC35D2, SLC35E1, SLC35E2A, SLC35E2B, SLC35E3, SLC35F2, SLC35F5, SLC35G1, SLC35H1, SLC36A1, SLC36A4, SLC37A4, SLC38A10, SLC38A12, SLC38A6, SLC38A7, SLC38A9, SLC39A11, SLC39A13,
SLC39A14, SLC39A6, SLC39A8, SLC39A9, SLC3A2, SLC40A1, SLC41A1, SLC43A2, SLC44A1, SLC46A3, SLC49A4, SLC4A1AP, SLC4A4, SLC50A1, SLC52A2, SLC5A5, SLC60A2, SLC66A1, SLC66A2, SLC66A3, SLC67A2, SLC68A1, SLC71A2, SLC71A3P, SLC7A6,
SLC7A6OS, SLC9A6, SLC9A7, SLC9A8, SLC9A9, SLC9B1, SLCO4C1, SLF1, SLFN12, SLFN12L, SLIRP, SLK, SLMO2-ATP5E, SMAD7, SMAGP, SMAP1, SMARCAD1, SMARCAL1, SMARCB1, SMARCC2, SMARCD1, SMARCE1, SMC1A, SMC1B, SMC3,
SMC5, SMC6, SMCR8, SMDT1, SMG1, SMG5, SMG7-AS1, SMG8, SMG9, SMIM11, SMIM13, SMIM20, SMIM26, SMIM29, SMIM7, SMPD1, SMPD2, SMTN, SMYD2, SMYD3, SMYD4, SMYD5, SNAP23, SNAP29, SNAPC1,
SNAPC3, SNAPC5, SNAPIN, SND1, SNF8, SNHG11, SNHG15, SNHG20, SNHG4, SNHG7, SNHG8, SNORA13, SNORA14B, SNORA16A, SNORA21, SNORA24, SNORA57, SNORA81, SNORD104, SNORD15A, SNORD28, SNORD42B, SNORD45C, SNORD49A, SNORD49B,
SNORD54, SNORD55, SNORD58C, SNORD59A, SNORD61, SNORD68, SNORD74, SNPH, SNRNP200, SNRNP25, SNRNP40, SNRPA, SNRPA1, SNRPD1, SNRPD2, SNRPE, SNRPF, SNTA1, SNTB2, SNU13, SNX10, SNX13, SNX14, SNX16, SNX18,
SNX19, SNX21, SNX24, SNX29, SNX3, SNX30, SNX32, SNX4, SNX6, SNX8, SOAT1, SOCS4, SOCS5, SOCS7, SOD1, SOD2, SORBS1, SOS1, SOS2, SP100, SP2, SPAG1, SPAG16, SPAG4, SPAG5,
SPAG5-AS1, SPAG7, SPAST, SPATA13, SPATA17, SPATA2, SPATA24, SPATA32, SPATA33, SPATA4, SPATA6, SPATA7, SPATC1L, SPC24, SPCS2, SPDL1, SPECC1L, SPEF2, SPG21, SPICE1, SPIDR, SPIN1, SPINK2, SPINT2, SPMIP4,
SPNS1, SPOUT1, SPPL2A, SPPL2B, SPRED2, SPRING1, SPRTN, SPRYD3, SPRYD4, SPRYD7, SPTLC1, SPTLC2, SPTSSA, SPTY2D1, SQLE, SQOR, SRBD1, SRD5A3, SREBF2, SREK1, SRFBP1, SRGAP3, SRP19, SRP72, SRPK2,
SRPRA, SRR, SRRD, SRRM2, SRRT, SRSF1, SRSF11, SRSF5, SRSF6, SRXN1, SS18, SS18L2, SSBP1, SSH1, SSH2, SSH3, SSR1, SSR3, SSR4, SSRP1, SSU72, ST20, ST20-MTHFS, ST3GAL3, ST3GAL4,
ST3GAL5, ST6GALNAC1, ST6GALNAC3, ST6GALNAC4, ST6GALNAC6, ST7, ST7-OT4, ST8SIA1, STAG1, STAG3L2, STAG3L3, STAG3L4, STAM, STAM2, STAMBP, STAP1, STARD10, STARD4, STARD5, STARD9, STAT1, STAT2, STAT6, STAU2, STIL,
STIP1, STK11IP, STK25, STK26, STK36, STK38L, STK40, STMN1, STMP1, STOM, STOML1, STOML2, STPG2, STRA13, STRADA, STRAP, STRBP, STRN3, STT3B, STX12, STX16, STX16-NPEPL1, STX17, STX18, STX2,
STX4, STX7, STX8, STXBP1, STYXL1, SUB1, SUCLA2, SUCLG1, SUCLG2, SUCO, SUDS3, SUGT1, SUGT1P1, SUGT1P3, SUMF1, SUMF2, SUMO2, SUMO3, SUPT16H, SUPT20H, SUPT3H, SUPT5H, SUPT7L, SUPV3L1, SURF1,
SURF2, SURF6, SUSD1, SUSD4, SUV39H1, SUV39H2, SVIL, SWI5, SWT1, SYAP1, SYCE2, SYDE2, SYNCRIP, SYNGR2, SYNGR4, SYNJ2, SYNJ2BP, SYNJ2BP-COX16, SYP, SYTL1, SYTL3, SZT2, TAB1, TAB3, TADA1,
TADA2A, TADA3, TAF10, TAF13, TAF15, TAF1A, TAF1B, TAF2, TAF3, TAF4B, TAF5, TAF6, TAF7, TAF9, TAF9B, TAFAZZIN, TAMALIN, TANGO2, TANGO6, TANK, TAOK1, TAOK2, TAPBPL, TAPT1, TARBP1,
TARBP2, TARDBP, TARP, TARS1, TARS2, TASP1, TATDN1, TATDN3, TAX1BP3, TBC1D10A, TBC1D14, TBC1D16, TBC1D17, TBC1D2, TBC1D20, TBC1D22A, TBC1D24, TBC1D25, TBC1D32, TBC1D5, TBC1D7, TBC1D9B, TBCE, TBCK, TBL1XR1,
TBL2, TBL3, TBP, TBX6, TCAF2, TCAIM, TCEA1, TCEAL1, TCEAL3, TCEAL8, TCEANC2, TCF12, TCF25, TCF3, TCOF1, TCP11L1, TCP11L2, TCTN1, TDG, TDP1, TDP2, TECPR2, TECR, TEFM, TEKT1,
TELO2, TEN1, TEN1-CDK3, TENT2, TENT5A, TEPSIN, TERF1, TESK1, TET2, TEX22, TEX261, TEX264, TEX30, TFAM, TFB1M, TFCP2, TFE3, TFRC, TGFA, TGIF2-RAB5IF, THADA, THAP2, THAP3, THAP4, THAP5,
THAP7, THAP7-AS1, THAP8, THAP9, THBS3, THEM6, THG1L, THNSL1, THNSL2, THOC5, THOC7, THOP1, THRAP3, THSD1P1, THUMPD3, THYN1, TIAM1, TICAM2, TIGAR, TIGD1, TIGD4, TIGD6, TIGD7, TIMELESS, TIMM10,
TIMM10B, TIMM13, TIMM17A, TIMM17B, TIMM22, TIMM29, TIMM44, TIMM8A, TIMMDC1, TIMP1, TIPE1, TIPIN, TIRAP, TJAP1, TLE2, TLE3, TLK2, TLN1, TLNRD1, TLR1, TLR2, TLR3, TLR6, TM2D1, TM2D2,
TM7SF2, TM7SF3, TM9SF1, TM9SF3, TM9SF4, TMA7, TMBIM4, TMCO1, TMCO4, TMCO6, TMED10, TMED2, TMED3, TMED4, TMED8, TMED9, TMEM101, TMEM106A, TMEM106B, TMEM106C, TMEM116, TMEM117, TMEM120A, TMEM120B, TMEM126B,
TMEM127, TMEM128, TMEM131, TMEM135, TMEM138, TMEM140, TMEM141, TMEM143, TMEM147, TMEM14A, TMEM14B, TMEM14C, TMEM150A, TMEM156, TMEM160, TMEM161A, TMEM161B, TMEM164, TMEM167A, TMEM167B, TMEM169, TMEM170A, TMEM177, TMEM179B, TMEM18,
TMEM183A, TMEM183BP, TMEM184B, TMEM184C, TMEM185A, TMEM185B, TMEM186, TMEM203, TMEM205, TMEM208, TMEM209, TMEM219, TMEM229B, TMEM230, TMEM234, TMEM238, TMEM245, TMEM25, TMEM250, TMEM256, TMEM256-PLSCR3, TMEM258, TMEM38A, TMEM38B, TMEM39A,
TMEM39B, TMEM41B, TMEM42, TMEM43, TMEM44, TMEM50A, TMEM50B, TMEM53, TMEM59, TMEM65, TMEM67, TMEM70, TMEM72-AS1, TMEM80, TMEM86A, TMEM87B, TMEM8B, TMEM9, TMEM91, TMEM94, TMEM97, TMEM9B, TMF1, TMLHE, TMPPE,
TMSB15B, TMSB4Y, TMTC2, TMTC3, TMTC4, TMUB2, TMX1, TMX2, TMX2-CTNND1, TMX4, TNFAIP1, TNFRSF21, TNFRSF6B, TNFSF10, TNFSF12, TNFSF12-TNFSF13, TNKS, TNKS2, TNPO1, TNPO3, TNRC6A, TNRC6B, TNS2, TOGARAM1, TOLLIP,
TOM1L2, TOMM20L, TOMM22, TOMM40, TOMM40L, TOMM5, TOMM6, TOMM7, TOMM70, TONSL, TOP1, TOP2B, TOP3B, TOP6BL, TOPBP1, TOR1B, TOR3A, TOX4, TP53BP1, TP53BP2, TP53INP2, TP53RK, TP53TG1, TPD52, TPD52L2,
TPGS1, TPGS2, TPI1P2, TPP1, TPR, TPRA1, TPRG1L, TPRKB, TPST1, TRAF3IP2, TRAF6, TRAIP, TRANK1, TRAP1, TRAPPC1, TRAPPC13, TRAPPC2B, TRAPPC4, TRAPPC5, TRAPPC6B, TRAPPC8, TREML2, TRIAP1, TRIB1, TRIM13,
TRIM21, TRIM3, TRIM32, TRIM33, TRIM35, TRIM37, TRIM44, TRIM46, TRIM52, TRIM56, TRIM61, TRIM68, TRIP12, TRIP4, TRIP6, TRIT1, TRMT10A, TRMT10B, TRMT10C, TRMT11, TRMT13, TRMT1L, TRMT2A, TRMT5, TRMT6,
TRMT61A, TRMT61B, TRMU, TRNAU1AP, TRNT1, TROAP, TRPC1, TRPC4AP, TRPM7, TRPT1, TRUB1, TRUB2, TSC1, TSC2, TSC22D2, TSEN15, TSEN2, TSG101, TSHZ1, TSLIG3A, TSLIG3C, TSN, TSNARE1, TSNAX, TSNAX-DISC1,
TSPAN32, TSPAN4, TSPAN6, TSPAN7, TSPYL2, TSPYL3, TSR2, TSR3, TSTD1, TSTD2, TTBK2, TTC1, TTC12, TTC14, TTC16, TTC19, TTC21B, TTC22, TTC23L, TTC27, TTC28-AS1, TTC3, TTC31, TTC39B, TTC39C,
TTC4, TTC8, TTF1, TTF2, TTI1, TTK, TTLL1, TTLL3, TTLL5, TTPAL, TTTY15, TTYH3, TUBA1C, TUBB2A, TUBB4B, TUBD1, TUBE1, TUBG1, TUBGCP3, TUBGCP4, TUFM, TUFT1, TUG1, TULP3, TUT1,
TVP23B, TVP23C, TVP23C-CDRT4, TWF2, TWNK, TWSG1, TXLNA, TXLNB, TXLNG, TXLNGY, TXN, TXN2, TXNDC11, TXNDC16, TXNL1, TXNL4A, TXNRD1, TXNRD2, TYK2, TYW2, TYW3, TYW5, U2SURP, UAP1, UBA52,
UBA6, UBA7, UBAC1, UBAP1, UBAP2, UBB, UBE2C, UBE2D1, UBE2D3, UBE2D4, UBE2E2, UBE2G2, UBE2M, UBE2O, UBE2Q2P1, UBE2S, UBE2V1, UBE2V2, UBE2W, UBE2Z, UBE3B, UBE3C, UBE3D, UBE4B, UBFD1,
UBL7, UBLCP1, UBN2, UBQLN1, UBR1, UBR4, UBR7, UBXN1, UBXN10, UBXN11, UBXN2A, UBXN4, UBXN7, UBXN8, UCHL3, UCHL5, UCK1, UEVLD, UFC1, UFL1, UFM1, UFSP2, UGCG, UGDH, UIMC1,
ULK2, UMODL1, UMPS, UNC119, UNC93B1, UNK, UPF3B, UPRT, UQCC1, UQCC2, UQCR10, UQCR11, UQCRC1, UQCRFS1, UQCRQ, URB1, URB1-DT, URGCP, URGCP-MRPS24, URM1, USE1, USO1, USP1, USP12, USP13,
USP18, USP19, USP2, USP20, USP22, USP27X, USP28, USP32, USP34, USP36, USP45, USP46, USP48, USP49, USP5, USP51, USP53, USP6NL, USP8, USP9X, USPL1, UST, UTP11, UTP14A, UTP20,
UTP23, UTP25, UTP3, UTP6, UVRAG, UVSSA, UXS1, UXT, VAC14, VAMP3, VAMP4, VAPA, VAV3, VBP1, VCF1, VCF2, VCL, VCPIP1, VCPKMT, VDAC3, VDR, VEGFB, VEZT, VIRMA, VKORC1,
VMA12, VMAC, VNN2, VPS13B, VPS13C, VPS16, VPS18, VPS25, VPS26A, VPS26B, VPS26C, VPS28, VPS29, VPS33A, VPS33B, VPS35, VPS35L, VPS37A, VPS37C, VPS39, VPS41, VPS45, VPS4A, VPS4B, VPS50,
VPS53, VPS54, VPS8, VRK2, VRK3, VSIG2, VTA1, VWA8, WAC, WAPL, WARS1, WARS2, WASF1, WASH2P, WASHC3, WASHC4, WBP1, WBP1L, WDFY2, WDHD1, WDPCP, WDR1, WDR12, WDR18, WDR19,
WDR20, WDR24, WDR25, WDR3, WDR33, WDR35, WDR37, WDR4, WDR44, WDR45, WDR53, WDR55, WDR59, WDR6, WDR74, WDR76, WDR77, WDR81, WDR83, WDR83OS, WDR87, WDR90, WDR91, WDR93, WDSUB1,
WFDC3, WFS1, WHAMMP3, WHRN, WIPF2, WIPI1, WIPI2, WNK1, WNT10A, WRAP73, WRNIP1, WSB2, WTAP, WWC2, WWC2-AS2, XAB2, XBP1, XKR6, XKR8, XPC, XPO1, XPO4, XPO5, XPOT, XPR1,
XRCC1, XRCC2, XRCC3, XRCC4, XRN2, XRRA1, XTBD1, XXYLT1, XYLT2, YAE1, YARS1, YBEY, YBX1, YEATS2, YEATS4, YES1, YIF1A, YIPF1, YIPF2, YIPF3, YIPF4, YIPF5, YIPF6, YJU2, YJU2B,
YKT6, YME1L1, YPEL1, YPEL5, YRDC, YTHDF1, YTHDF3, YWHAH-AS1, YY1AP1, ZBED3, ZBED5, ZBED8, ZBTB17, ZBTB20, ZBTB21, ZBTB25, ZBTB3, ZBTB32, ZBTB33, ZBTB34, ZBTB35, ZBTB37, ZBTB39, ZBTB4, ZBTB40,
ZBTB42, ZBTB45, ZBTB48, ZBTB49, ZBTB5, ZBTB6, ZC2HC1C, ZC3H11A, ZC3H13, ZC3H15, ZC3H18, ZC3H3, ZC3H8, ZC3HC1, ZCCHC10, ZCCHC17, ZCCHC24, ZCCHC4, ZCCHC7, ZCCHC8, ZCRB1, ZDHHC12, ZDHHC14, ZDHHC16, ZDHHC18,
ZDHHC2, ZDHHC20, ZDHHC3, ZDHHC7, ZDHHC9, ZER1, ZFAND1, ZFAND2B, ZFAND3, ZFAND4, ZFAT, ZFC3H1, ZFP14, ZFP2, ZFP3, ZFP30, ZFP37, ZFP41, ZFP62, ZFP64, ZFP69, ZFP69B, ZFP82, ZFP90, ZFPL1,
ZFR, ZFTRAF1, ZFX, ZFYVE1, ZFYVE16, ZFYVE19, ZGRF1, ZHX1-C8orf76, ZKSCAN3, ZKSCAN4, ZKSCAN7, ZMAT3, ZMAT5, ZMIZ1, ZMPSTE24, ZMYM1, ZMYM2, ZMYM3, ZMYM4, ZMYM5, ZMYND8, ZNF10, ZNF101, ZNF12, ZNF132,
ZNF134, ZNF135, ZNF138, ZNF14, ZNF140, ZNF141, ZNF142, ZNF143, ZNF148, ZNF155, ZNF16, ZNF160, ZNF165, ZNF169, ZNF17, ZNF174, ZNF18, ZNF180, ZNF182, ZNF195, ZNF197, ZNF20, ZNF200, ZNF202, ZNF204P,
ZNF211, ZNF212, ZNF213, ZNF22, ZNF22-AS1, ZNF221, ZNF222, ZNF225, ZNF226, ZNF227, ZNF23, ZNF230, ZNF234, ZNF235, ZNF248, ZNF250, ZNF251, ZNF256, ZNF257, ZNF26, ZNF260, ZNF263, ZNF264, ZNF268, ZNF271P,
ZNF274, ZNF275, ZNF277, ZNF280B, ZNF281, ZNF283, ZNF284, ZNF286A, ZNF287, ZNF296, ZNF3, ZNF30, ZNF302, ZNF304, ZNF317, ZNF318, ZNF319, ZNF32, ZNF321P, ZNF322, ZNF324, ZNF324B, ZNF326, ZNF329, ZNF331,
ZNF333, ZNF337, ZNF33A, ZNF33B, ZNF341, ZNF346, ZNF350, ZNF354A, ZNF354B, ZNF354C, ZNF362, ZNF367, ZNF37A, ZNF382, ZNF391, ZNF396, ZNF397, ZNF41, ZNF410, ZNF417, ZNF419, ZNF420, ZNF428, ZNF429, ZNF43,
ZNF430, ZNF431, ZNF432, ZNF433, ZNF438, ZNF440, ZNF441, ZNF442, ZNF444, ZNF45, ZNF451, ZNF460, ZNF461, ZNF468, ZNF470, ZNF471, ZNF473, ZNF473CR, ZNF480, ZNF484, ZNF485, ZNF486, ZNF487, ZNF490, ZNF491,
ZNF492, ZNF493, ZNF496, ZNF497, ZNF501, ZNF502, ZNF506, ZNF513, ZNF518B, ZNF519, ZNF525, ZNF527, ZNF528, ZNF529, ZNF530, ZNF543, ZNF544, ZNF546, ZNF547, ZNF548, ZNF551, ZNF552, ZNF555, ZNF557, ZNF559-ZNF177,
ZNF561, ZNF562, ZNF564, ZNF565, ZNF568, ZNF57, ZNF571, ZNF572, ZNF573, ZNF574, ZNF575, ZNF576, ZNF582, ZNF584, ZNF585A, ZNF585B, ZNF586, ZNF589, ZNF592, ZNF593, ZNF594, ZNF596, ZNF598, ZNF600, ZNF605,
ZNF611, ZNF613, ZNF614, ZNF615, ZNF616, ZNF619, ZNF620, ZNF621, ZNF623, ZNF627, ZNF629, ZNF630, ZNF639, ZNF653, ZNF667, ZNF669, ZNF670, ZNF670-ZNF695, ZNF671, ZNF674, ZNF675, ZNF678, ZNF680, ZNF683, ZNF684,
ZNF687, ZNF688, ZNF689, ZNF69, ZNF692, ZNF7, ZNF70, ZNF700, ZNF701, ZNF707, ZNF709, ZNF71, ZNF710, ZNF714, ZNF717, ZNF721, ZNF724, ZNF726, ZNF74, ZNF740, ZNF747, ZNF749, ZNF75A, ZNF75D, ZNF76,
ZNF761, ZNF763, ZNF766, ZNF767P, ZNF77, ZNF770, ZNF771, ZNF773, ZNF774, ZNF775, ZNF776, ZNF777, ZNF778, ZNF780A, ZNF782, ZNF783, ZNF785, ZNF789, ZNF791, ZNF793, ZNF799, ZNF8, ZNF808, ZNF81, ZNF813,
ZNF814, ZNF815P, ZNF816, ZNF816-ZNF321P, ZNF823, ZNF829, ZNF83, ZNF841, ZNF844, ZNF845, ZNF846, ZNF85, ZNF850, ZNF875, ZNF880, ZNF91, ZNF92, ZNF93, ZNG1A, ZNG1C, ZNG1E, ZNHIT1, ZNHIT2, ZNHIT3, ZNHIT6,
ZPBP, ZPR1, ZRANB3, ZSCAN12, ZSCAN16, ZSCAN20, ZSCAN21, ZSCAN22, ZSCAN25, ZSCAN30, ZSCAN32, ZSWIM1, ZSWIM3, ZSWIM5, ZSWIM6, ZSWIM7, ZW10, ZWINT, ZXDA, ZXDB, ZYG11B, ZYX, ZZEF1
